microRNA set: Tmem234
Species: Mus musculus
Database: miEAA, miRTarBase mature

microRNAs (3):
mmu-miR-5121, mmu-miR-686, mmu-miR-3967
